Organism: Drosophila melanogaster
Source: FlyEnrichr library WikiPathways 2018
Set type: genes taking part in a curated pathway

Genes (12):
eEF1alpha1, eEF1delta, eEF2, eIF2Bbeta, eIF2Bepsilon, eIF2Bgamma, eIF3f1, eIF4G1, eIF5, eIF5B, eIF6, eRF1

Set: eEF1alpha2
